Organism: Canis lupus familiaris
Source: Gene Ontology annotations
Aspect: molecular function
Evidence codes: IBA biological aspect of ancestor; IEA electronic annotation

Genes annotated directly (1):
- ALDH6A1 (aldehyde dehydrogenase 6 family member A1): enables, IEA; IBA

GO term: methylmalonate-semialdehyde dehydrogenase (acylating, NAD+) activity
Catalysis of the reaction: 2-methyl-3-oxopropanoate + CoA + NAD+ = propanoyl-CoA + hydrogencarbonate + NADH + H+. Can also use malonate (3-oxopropanoate) as a substrate. The reaction occurs in two steps with the decarboxylation process preceding CoA-binding. Bicarbonate rather than CO2 is released as a final product.
Identifier: GO:0004491
Parent terms: is a oxidoreductase activity, acting on the aldehyde or oxo group of donors, NAD or NADP as acceptor
